Gene set: INTS4
Species: Homo sapiens
Database: Harmonizome dataset Pathway Commons Protein-Protein Interactions
Description: integrator complex subunit 4. INTS4 is a subunit of the Integrator complex, which associates with the C-terminal domain of RNA polymerase II large subunit (POLR2A; MIM 180660) and mediates 3-prime end processing of small nuclear RNAs U1 (RNU1; MIM 180680) and U2 (RNU2; MIM 180690) (Baillat et al., 2005 [PubMed 16239144]).[supplied by OMIM, Mar 2008] (NCBI Entrez Gene Database, 92105)
Link: http://www.ncbi.nlm.nih.gov/gene/92105
Set type: interacting protein
Association: protein-protein associations from low-throughput or high-throughput protein-protein interaction data
Measurement: association by data aggregation

Genes (15):
- INTS10 (integrator complex subunit 10)
- INTS3 (integrator complex subunit 3)
- SUMO2 (small ubiquitin like modifier 2)
- INTS1 (integrator complex subunit 1)
- INTS9 (integrator complex subunit 9)
- PYGM (glycogen phosphorylase, muscle associated)
- INTS6 (integrator complex subunit 6)
- SEM1 (SEM1 26S proteasome subunit)
- UBD (ubiquitin like modifier D)
- KIAA0513 (KIAA0513)
- INTS5 (integrator complex subunit 5)
- HNF4A (hepatocyte nuclear factor 4 alpha)
- UBC (ubiquitin C)
- HECW2 (HECT, C2 and WW domain containing E3 ubiquitin protein ligase 2)
- RPAP2 (RNA polymerase II associated protein 2)
